microRNA set: negative regulation of SREBP signaling pathway (GO:2000639)
Species: Homo sapiens
Database: miEAA, GO Annotations indirect mature

microRNAs (58):
- hsa-miR-3192-5p
- hsa-miR-5011-5p
- hsa-miR-4639-5p
- hsa-miR-155-5p
- hsa-miR-16-5p
- hsa-miR-4252
- hsa-miR-182-5p
- hsa-miR-197-3p
- hsa-miR-1302
- hsa-miR-2052
- hsa-miR-107
- hsa-miR-384
- hsa-miR-548ag
- hsa-miR-203a-3p
- hsa-miR-1303
- hsa-miR-223-3p
- hsa-miR-380-3p
- hsa-miR-155-3p
- hsa-miR-548ai
- hsa-miR-367-3p
- hsa-miR-548ba
- hsa-miR-379-3p
- hsa-miR-190a-3p
- hsa-miR-24-3p
- hsa-miR-590-3p
- hsa-miR-363-3p
- hsa-miR-4425
- hsa-miR-103a-3p
- hsa-miR-5694
- hsa-miR-510-3p
- hsa-miR-4698
- hsa-miR-4328
- hsa-miR-101-3p
- hsa-miR-3913-5p
- hsa-miR-223-5p
- hsa-miR-770-5p
- hsa-miR-4701-5p
- hsa-miR-27a-3p
- hsa-miR-92a-3p
- hsa-miR-664b-3p
- hsa-miR-411-3p
- hsa-miR-92a-1-5p
- hsa-miR-32-5p
- hsa-miR-588
- hsa-miR-6823-5p
- hsa-miR-25-3p
- hsa-miR-4298
- hsa-miR-3529-3p
- hsa-miR-3122
- hsa-miR-128-3p
- hsa-miR-579-3p
- hsa-miR-503-5p
- hsa-miR-570-5p
- hsa-miR-296-3p
- hsa-miR-4495
- hsa-miR-144-3p
- hsa-miR-656-3p
- hsa-miR-182-3p
